Disease: developmental and epileptic encephalopathy 44
Species: Homo sapiens
Database: Rat Genome Database disease ontology annotations
Description: A developmental and epileptic encephalopathy characterized by onset in the first year of life of refractory infantile spasms or myoclonus with developmental stagnation and severe neurologic impairment after seizure onset that has material basis in homozygous or compound heterozygous mutation in the UBA5 gene on chromosome 3q22.
Identifier: DOID:0080424
Synonyms: DEE44; early infantile epileptic encephalopathy 44; EIEE44
Parent terms: is a early infantile epileptic encephalopathy; is a autosomal recessive disease; is a developmental and epileptic encephalopathy
Evidence codes: IAGP association of genotype and phenotype

Genes annotated directly (2):
- NPHP3-ACAD11 (NPHP3-ACAD11 readthrough (NMD candidate)): IAGP from ClinVar PMID:25741868; IAGP from ClinVar PMID:27545681
- UBA5 (ubiquitin like modifier activating enzyme 5): IAGP from OMIM; IAGP from ClinVar PMID:25741868
